Organism: Homo sapiens
Source: Enrichr library Orphanet Augmented 2021
Set type: genes associated with a disease
Resource: http://www.orphadata.org/

Genes (101):
- AC114783
- AGKP1 (AGK pseudogene 1)
- ANOS2P (anosmin 2, pseudogene)
- ARSDP1 (arylsulfatase D pseudogene 1)
- ARSFP1 (arylsulfatase F pseudogene 1)
- C10orf120 (chromosome 10 open reading frame 120)
- CASKP1 (calcium/calmodulin dependent serine protein kinase pseudogene 1)
- CDY2A (chromodomain Y-linked 2A)
- CDY4P (chromodomain Y-linked 4 pseudogene)
- DAZ1 (deleted in azoospermia 1)
- DAZ2 (deleted in azoospermia 2)
- DAZ3 (deleted in azoospermia 3)
- DAZ4 (deleted in azoospermia 4)
- DDX3Y (DEAD-box helicase 3 Y-linked)
- DPPA2P1 (developmental pluripotency associated 2 pseudogene 1)
- DUX4L21 (double homeobox 4 like 21 (pseudogene))
- EIF1AY (eukaryotic translation initiation factor 1A Y-linked)
- FAM197Y6 (family with sequence similarity 197 Y-linked member 6)
- FAM197Y7 (family with sequence similarity 197 Y-linked member 7)
- FAM197Y8 (family with sequence similarity 197 Y-linked member 8)
- FAM90A9 (family with sequence similarity 90 member A9)
- GK2 (glycerol kinase 2)
- GOLGA6L11P (golgin A6 family like 11, pseudogene)
- GOLGA6L16P (golgin A6 family like 16, pseudogene)
- HSFY2 (heat shock transcription factor Y-linked 2)
- HSFY3P (heat shock transcription factor Y-linked 3, pseudogene)
- KDM5D (lysine demethylase 5D)
- LELP1 (late cornified envelope like proline rich 1)
- MTCYBP2 (MT-CYB pseudogene 2)
- NAP1L1P2 (nucleosome assembly protein 1 like 1 pseudogene 2)
- NLGN4Y (neuroligin 4 Y-linked)
- OFD1P1Y (OFD1 pseudogene 1 Y-linked)
- OFD1P4Y (OFD1 pseudogene 4 Y-linked)
- OFD1P5Y (OFD1 pseudogene 5 Y-linked)
- OFD1P6Y (OFD1 pseudogene 6 Y-linked)
- OFD1P7Y (OFD1 pseudogene 7 Y-linked)
- OR10H3 (olfactory receptor family 10 subfamily H member 3)
- OR11H2 (olfactory receptor family 11 subfamily H member 2)
- OR14J1 (olfactory receptor family 14 subfamily J member 1)
- OR2J1 (olfactory receptor family 2 subfamily J member 1)
- OR2J2 (olfactory receptor family 2 subfamily J member 2)
- OR2J4P (olfactory receptor family 2 subfamily J member 4 pseudogene)
- OR2U1P (olfactory receptor family 2 subfamily U member 1 pseudogene)
- OR2U2P (olfactory receptor family 2 subfamily U member 2 pseudogene)
- OR4M1 (olfactory receptor family 4 subfamily M member 1)
- OR4N4 (olfactory receptor family 4 subfamily N member 4)
- OR51A4 (olfactory receptor family 51 subfamily A member 4)
- OR51A7 (olfactory receptor family 51 subfamily A member 7)
- OR51D1 (olfactory receptor family 51 subfamily D member 1)
- OR51F1 (olfactory receptor family 51 subfamily F member 1)
- OR51F5P (olfactory receptor family 51 subfamily F member 5 pseudogene)
- OR51H1 (olfactory receptor family 51 subfamily H member 1)
- OR51L1 (olfactory receptor family 51 subfamily L member 1)
- OR51S1 (olfactory receptor family 51 subfamily S member 1)
- OR52R1 (olfactory receptor family 52 subfamily R member 1)
- PDHA2 (pyruvate dehydrogenase E1 subunit alpha 2)
- POM121L10P (POM121 transmembrane nucleoporin like 10, pseudogene)
- POM121L3P (POM121 transmembrane nucleoporin like 3, pseudogene)
- POTEB2 (POTE ankyrin domain family member B2)
- PPP1R12BP1 (protein phosphatase 1 regulatory subunit 12B pseudogene 1)
- PPP1R12BP2 (protein phosphatase 1 regulatory subunit 12B pseudogene 2)
- PRKY (protein kinase Y-linked (pseudogene))
- PRY (PTPN13 like Y-linked)
- PRY2 (PTPN13 like Y-linked 2)
- PRYP3 (PTPN13 like Y-linked pseudogene 3)
- PSMA6P1 (proteasome subunit alpha 6 pseudogene 1)
- RBMY1A1 (RNA binding motif protein Y-linked family 1 member A1)
- RBMY1B (RNA binding motif protein Y-linked family 1 member B)
- RBMY1HP (RNA binding motif protein Y-linked family 1 member H, pseudogene)
- RBMY1J (RNA binding motif protein Y-linked family 1 member J)
- RBMY2EP (RNA binding motif protein Y-linked family 2 member E, pseudogene)
- RBMY2QP (RNA binding motif protein Y-linked family 2 member Q, pseudogene)
- RPS4Y1 (ribosomal protein S4 Y-linked 1)
- RPS4Y2 (ribosomal protein S4 Y-linked 2)
- SHROOM2P1 (shroom family member 2 pseudogene 1)
- SNX33P1 (sorting nexin 33 pseudogene 1)
- SPACA1 (sperm acrosome associated 1)
- SPZ1 (spermatogenic leucine zipper 1)
- SRY (sex determining region Y)
- TBC1D3P3 (TBC1 domain family member 3 pseudogene 3)
- TBL1Y (transducin beta like 1 Y-linked)
- TMEM202 (transmembrane protein 202)
- TMSB4Y (thymosin beta 4 Y-linked)
- TPTE2P4 (TPTE2 pseudogene 4)
- TSPY1 (testis specific protein Y-linked 1)
- TSPY10 (testis specific protein Y-linked 10)
- TSPY2 (testis specific protein Y-linked 2)
- TSPY3 (testis specific protein Y-linked 3)
- TSPY4 (testis specific protein Y-linked 4)
- TSPY8 (testis specific protein Y-linked 8)
- TSPY9 (testis specific protein Y-linked 9)
- TTTY25P (testis expressed transcript, Y-linked 25, pseudogene)
- TXLNGY (taxilin gamma Y-linked (pseudogene))
- USP9Y (ubiquitin specific peptidase 9 Y-linked)
- USP9YP14 (USP9Y pseudogene 14)
- UTY (ubiquitously transcribed tetratricopeptide repeat containing, Y-linked)
- VCY (variable charge Y-linked)
- VCY1B (variable charge Y-linked 1B)
- XKRYP7 (XK related, Y-linked pseudogene 7)
- ZFY (zinc finger protein Y-linked)
- ZNF839P1 (zinc finger protein 839 pseudogene 1)

Gene list: Partial chromosome Y deletion ORPHA:1646
